Gene set: MP_ABNORMAL_PLACING_RESPONSE
Species: Mus musculus
Database: MSigDB 2026.2.Mm, Mammalian Phenotype Ontology
Description: altered ability to stretch and lift the forelimbs and head to grab a close edge
Exact source: MP:0001526

Members (14):
Bbs2 Bbs4 Chd7 Cpe Epha4 Hexa Ky Lmx1a Myo6 Noxo1 Otog Rnd3 Slc26a4 Sox2
